Organism: Homo sapiens
Source: ChEA3 tissue library, retina
Content: genes co-expressed with the factor in samples of this tissue

Co-expressed genes (299):
IL12A, IER2, KLF10, FOSB, NIPAL4, RP11-779O18.2, KLF6, CCN1, KRT38, GADD45A, GARIN4, PPP1R15A, FJX1, KRTAP4-9, RPEP6, RP11-309L24.4, SAP30, KRT32, CXCL3, HMGB3P31, CLCF1, RP1-258N20.3, KRT43P, JPH2, DRGX,
CSF2, EGR1, RP11-490D19.11, AC023274.4, RP11-144C9.1, AC026954.6, RP11-18O11.2, ZFP36L1, ACSL4, PITPNM3, KCTD9, KCP, GADD45B, OXTR, AMTN, RP11-100G15.7, AF001550.9, DUSP6, F3, FRMD6, KLF2, MME, DYNLT4, TMEM87B, FOLR3,
JUNB, RP11-432M24.4, LMNTD2, SPHK1, ASPH, UBE2V1P3, KRTAP2-3, LIMA1, CTB-113I20.1, UGCG, MSANTD3, RP11-131M6.3, TUFT1, EVC, MCL1, SERPINE1, CPOX, NPBWR1, KANK2, PRICKLE4, INSYN2B, PTPN11, RP11-511B7.1, ADM5, PSG4,
EMP1, ADRB2, HRK, EEA1, GCSAM, PTGER4, DOCK2, TGFBI, ANKRD13A, HTR7P1, DUSP1, S100A3, PALM2AKAP2, DUSP5, TIMP2, NR2F2, PGGHG, RPS6KA3, RP11-803A13.1, MAP3K14, ADAMTS1, AC018696.1, CTD-2515H24.1, DEFB109D, GGT8P,
ACKR3, SNAPC1, OR10AC1, CYCSP6, ACTG1P13, PDLIM1P4, SPAG1, FAS, FOS, RP11-359P18.1, PHLDA3, SMAD7, LAMA4, EDEM1, RRAS2, RPL29P19, PLK3, CORO1C, CEACAMP11, HOXB9, PIP5K1P2, DLC1, RP13-104F24.1, RP11-16O13.1, PPP1R13L,
HBEGF, TMEM270, RP4-631H13.6, ARHGAP27, M6PR, CAPN2, SMCP, CCN3, STEAP1, RPS9P1, RP11-843B15.3, IL11, CFAP45, AC005077.14, IFNE, AC027612.4, TMEM217, SWAP70, FEM1AP2, BIRC2, TMEM43, OR2C3, ATP8B2, PHLDA2, UCN2,
FUBP3, LRRFIP2, SERINC3, CTD-3233P19.7, RP13-104F24.3, KLHL4, SERPINB8, LYARP1, PLPP1, SLC25A24, HCG4P3, DCBLD2, FOSL1, PRELID3BP3, STX2, NUDT4, ARHGEF10, FST, LRP1, UGT1A8, CITED2, RBM24, CBFB, RP11-168J18.6, CTTN,
UBE2FP1, AC093162.5, CYTH3, KRT37, RP11-97N10.1, WNT3, LYPLA1P2, RP4-614O4.11, RP11-435I10.3, BMP1, BP-21264C1.1, MAP4K5, C3orf52, PPP3CA, RP11-340E6.1, MRPS10, SPEG, CDH24, STARD13, TEP1, RND3, IFI44, CNN3, RP11-927P21.5, BX842568.4,
AMIGO2, RPS12P18, LIMS1, PAPSS2, MMP25, NR2F1, ECM1, NMT2, BMAL2, RALB, SHOX2, GBP3, RASSF7, NAB2, LOXL2, RP11-96F8.1, PHLDA1, MTMR11, PROS1, EXT1, OPN3, LRRFIP1, PPFIA1, RP11-157J24.1, DAPK3,
MELTF, MIER1, ATP8B1, ADA, THBD, ATOH8, UBE2Q2P16, DIO2, TPM4, GTF2H3, KLHL5, SLC22A4, VMP1, DYRK3, PDP1, RP11-146E13.5, RP6-99M1.1, SSH1, SERPINB2, VSIR, CD274, BAX, COL12A1, CDKN1A, PDLIM7,
SLIT3, HCG9P5, MARCHF4, GAPDHS, PAWR, TMEM165, MAP3K3, AC108463.2, FER1L4, AC037482.2, RP2, AC128677.3, ANKRD1, KRTAP4-12, RP11-455B2.9, TNNT1, PXDC1, PXN, STBD1, AC093616.4, MBNL1, PCDH20, GLIPR1, ITGA4, DMRT3,
KRT33A, CCDC9B, RECQL, SMURF2, FOXF2, TNFRSF12A, ULBP2, KRAS, NABP1, CCDC71L, RPL35P2, SMIM15, ID3, ELK3, PLK2, SRPX, AC003958.1, KRT41P, ZNF703, TTLL6, IER5, LAMP1, SNRPCP13, CTC-281F24.5

Transcription factor: JUN (Jun proto-oncogene, AP-1 transcription factor subunit)
